proximal symphalangism
Mus musculus, Alliance of Genome Resources disease annotations

A syndrome that is characterized by ankylosis of the proximal interphalangeal joints, carpal and tarsal bone fusion, and conductive deafness.

Identifier: DOID:0050788
Synonyms: Cushing's symphalangism; Cushing symphalangism; hereditary absence of proximal interphalangeal joints; hereditary absence of the proximal interphalangeal joints; Strasburger-Hawkins-Eldridge-Hargrave-McKusick syndrome; Strasburger-Hawkins-Eldridge syndrome
Parent terms: is a autosomal dominant disease; is a bone disease; is a syndrome; is a arthropathy
Child terms with annotated genes: proximal symphalangism 1 (1); proximal symphalangism 2 (1)
Evidence codes: IEA electronic annotation

Associated genes (1):
- Nog (noggin): implicated via orthology, IEA based on NOG (Hsa)

Further genes annotated to more specific terms (1):
- Gdf5 (growth differentiation factor 5)
